Organism: Homo sapiens
Source: GenCC gene-disease validity submissions

Genes (1):
- NECTIN4 (nectin cell adhesion molecule 4): supportive (autosomal recessive, Orphanet) PMID:20691405 PMID:21346770

Disease: ectodermal dysplasia-syndactyly syndrome
Identifier: MONDO:0013311
